# mevalonate kinase activity

Organism: Schizosaccharomyces pombe
Source: Gene Ontology annotations
Aspect: molecular function
Evidence codes: IBA biological aspect of ancestor; IEA electronic annotation; ISS sequence or structural similarity

Catalysis of the reaction: (R)-mevalonate + ATP = (R)-5-phosphomevalonate + ADP + 2 H+.

Genes annotated directly (1):
- erg12 (mevalonate kinase Erg12): enables, IEA; ISS; IBA

Identifier: GO:0004496
Parent terms: is a kinase activity; is a phosphotransferase activity, alcohol group as acceptor
